microRNA set: PARM1
Species: Homo sapiens
Database: miEAA, NPInter mature

microRNAs (9):
- hsa-miR-1256
- hsa-miR-142-3p
- hsa-miR-3145-3p
- hsa-miR-3165
- hsa-miR-324-3p
- hsa-miR-34c-3p
- hsa-miR-363-3p
- hsa-miR-608
- hsa-miR-636
